Organism: Mus musculus
Source: UniBind robust binding sites (part 4 of 4)
Method: ChIP-seq peaks with a well-placed motif match, within 1000 bases of a transcription start site; from most of the collection's experiments

Genes with a site, most supported first, continued:
ENSMUSG00000089827, ENSMUSG00000114554, Adgrv1, Mef2c, Tmem161b, A230107N01Rik, 4833422C13Rik, Fam151b, Gm47216, Lhfpl2, Tbca, F2rl1, Iqgap2, Arhgef28, Btf3, Gm9828, Serf1, ENSMUSG00000097022, Ccdc125, Kdg4, Gm47008, Ppwd1, Cenpk, Cwc27, Srek1ip1,
Gm31452, Elovl7, ENSMUSG00000114307, Gm38397, Gm15288, Mier3, Gm15287, ENSMUSG00000085204, Fst, Gm47040, Parp8, Mrps30, ENSMUSG00000097411, Gm47335, Hmgcs1, Gm2897, Gm8396, Pxk, Slc4a7, Oxsm, Gm47794, Rarb, Gm48162, Gm48312, Rpl15,
Nkiras1, Ube2e2, Dnajc9, Ppp3cb, 1810062O18Rik, Usp54, ENSMUSG00000099966, Ndst2, Gm52992, Anxa11, Slmap, Ccdc66, Erc2, Actr8, Stimate, Oxnad1, Ldb3, A930038B10Rik, Gm49032, Ghitm, Tspan14, Psmc6, Fermt2, Gm49123, 4933425B07Rik,
Gm49319, Cdkn3, Cnih1, Gm48933, Mir378c, Mapk1ip1l, ENSMUSG00000114977, Lgals3, ENSMUSG00000021846, Tmem260, Tep1, Gm26782, Mettl17, Arhgef40, Hnrnpc, Mmp14, Cdh24, Gm17606, Acin1, 1700123O20Rik, ENSMUSG00000100162, Jph4, Dhrs4, Carmil3, Gmpr2,
Nedd8, Tinf2, Gm49067, Cideb, Ltb4r2, Ltb4r1, Cbln3, Khnyn, Sdr39u1, Cpap, Cryl1, Il17d, Mtmr6, Spryd7, Trim13, ENSMUSG00000114260, Mtmr9, Msra, Fzd3, Elp3, Scara5, Pbk, Clu, Trim35, 1700001G11Rik,
ENSMUSG00000080432, Bin3, 9930012K11Rik, Ppp3cc, Fhip2b, Gm16549, Fndc3a, Med4, Sucla2, Esd, Tsc22d1, 4930431P22Rik, Ccdc122, Lacc1, Rgcc, Kbtbd7, Klf12, ENSMUSG00000115821, Commd6, Gm34643, Obi1, Rbm26, Spry2, Dzip1, Rap2a,
Pcca, Selenop, Fbxo4, Prkaa1, Fyb1, Nipbl, Nadk2, Lmbrd2, Skp2, Adamts12, Npr3, Gm5144, Golph3, 1810049J17Rik, Drosha, 6030458C11Rik, Cdh9, Marchf6, Sema5a, Snhg18, Matn2, 9430069I07Rik, Cox6c, Ankrd46, ENSMUSG00000115127,
Gm10384, Gm35019, ENSMUSG00000084562, Zfpm2, Oxr1, ENSMUSG00000097232, Rspo2, Emc2, Gm10373, Tmem74, Trps1, Mir1907, Med30, Dscc1, Sntb1, ENSMUSG00000115200, Zhx1, Gm29394, Gm48947, ENSMUSG00000097493, Myc, Efr3a, Ccn4, ENSMUSG00000116289, Trappc9,
Ptk2, Gm49066, Dennd3, Arc, Ly6e, 9030619P08Rik, ENSMUSG00000099034, Mapk15, Smpd5, Cyc1, Sharpin, Maf1, Scx, Slc39a4, Tonsl, Slc33a2, Lrrc24, Zfp647, 1110038F14Rik, Gm36245, Gm49410, Myh9, ENSMUSG00000099059, Mpst, ENSMUSG00000115854,
Kctd17, Tmprss6, C1qtnf6, ENSMUSG00000097085, Gga1, Sh3bp1, Gm49510, Nol12, H1f0, Gm49544, Ankrd54, Pick1, Gm49486, Kdelr3, Tomm22, Nptxr, Cbx6, Npcd, ENSMUSG00000116125, Syngr1, Mief1, Enthd1, Slc25a17, Rbx1, L3mbtl2,
Zc3h7b, Tob2, Gm49476, Aco2, Phf5a, Snu13, Gm49502, Shisa8, Cenpm, Naga, Gm49421, Gm29019, Cyb5r3, Gm49463, Scube1, Parvg, Arhgap8, Gm20556, ENSMUSG00000089680, Cerk, ENSMUSG00000086424, Creld2, Alg12, Tubgcp6, Hdac10,
Sbf1, Ncaph2, Lmf2, Tymp, Chkb, ENSMUSG00000079242, Gm44502, Rabl2, Alg10, Mir7648, Zcrb1, Pphln1, Ano6, 4833422M21Rik, Arid2, Slc38a1, Rpap3, Hdac7, Pfkm, Asb8, Or11m3, Cacnb3, Wnt1, Gm49442, Tuba1a,
Gm49450, C1ql4, Spats2, Prpf40b, ENSMUSG00000095635, Asic1, Cox14, Gm16537, Gm49495, Tmt1a3, Pou6f1, Gm49492, 1110013H19Rik, Myg1, Aaas, Gm36246, Sp1, ENSMUSG00000102297, Zfp385a, Zfp597, Dnase1, ENSMUSG00000084790, Crebbp, Coro7, Gm15835,
Atf7ip2, Emp2, Nubp1, Dexi, Clec16a, Txndc11, Snx29, Pdxdc1, Gm15868, Prkdc, Mcm4, Spidr, ENSMUSG00000089861, Ppm1f, 2610318N02Rik, Mir130b, Mir301b, Rimbp3, Serpind1, P2rx6, Lrrc74b, Ess2, AA914427, Dgcr6, Rtn4r,
Zdhhc8, Dgcr8, Tango2, 4930588K23Rik, Septin5, Gm49601, 2510002D24Rik, Gm28539, Parl, Camk2n2, Ehhadh, Igf2bp2, Dgkg, Gm30505, Rfc4, ENSMUSG00000116733, Gm41434, Opa1, ENSMUSG00000097621, Lsg1, ENSMUSG00000116570, ENSMUSG00000116793, Pak2, Pigx, Cep19,
Wdr53, Fbxo45, Rnf168, Tm4sf19, Osbpl11, 1700007L15Rik, Hacd2, ENSMUSG00000116840, Parp9, Dtx3l, Polq, Stxbp5l, Hgd, Fstl1, ENSMUSG00000084602, Nr1i2, Tmem39a, Igsf11, Zbtb20, Gm9968, Gramd1c, Boc, Mir3081, Gtpbp8, Gm49585,
Gm15638, Nectin3, Cip2a, Dzip3, ENSMUSG00000022639, Cblb, Alcam, Cep97, Senp7, Col8a1, Arl6, 4930547E14Rik, Arl13b, Zfp654, Cadm2, Nrip1, Cxadr, Mir155hg, App, Adamts1, Gm32624, Hunk, ENSMUSG00000116582, Synj1, Ifnar2,
Ifnar1, Ifngr2, Smim11, ENSMUSG00000097139, 1810053B23Rik, ENSMUSG00000116846, Cbr3, Morc3, ENSMUSG00000116927, 1600002D24Rik, Get1, Mx1, Tmprss2, ENSMUSG00000116838, Tiam2, Arid1b, Zdhhc14, Gm26595, Snx9, Rsph3b, Gm49719, Rnaset2a, Gm49673, T2, Gm16168,
Gm37402, Agpat4, Mrpl18, Tcp1, Smok2a, ENSMUSG00000085705, Smoc2, Wdr27, 1600012H06Rik, ENSMUSG00000092577, Chd1, Zfp960, Gm5165, Ppp2r1a, Gm49761, Zfp160, Zfp677, Zfp51, Gm49691, Zfp53, Gm50433, Zfp229, Zfp994, Gm7072, Zfp944,
Zfp758, ENSMUSG00000098164, Zfp13, Gm53023, Elob, Prss32, Pdpk1, Atp6v0c, Rnps1, D330041H03Rik, Caskin1, Ndufb10, Mrps34, Eme2, Nme3, Mapk8ip3, Jpt2, ENSMUSG00000117577, Sox8, Cerox1, Chtf18, Rpusd1, Rhbdl1, Wdr90, Rab40c,
Gm16278, Decr2, Pgap6, Mrpl28, Axin1, Arhgdig, Rgs11, Mir3083, Gm50295, Gm49802, Tcp11, Gm50238, Scube3, ENSMUSG00000002250, Srpk1, Tbc1d22b, Tmem217, Tmem217b, Gm28052, Tuba-rs1, Tff3, Pde9a, Notch3, ENSMUSG00000084600, Rasal3,
Cyp4f14, Zfp763, Zbtb22, Tapbp, Gm19412, Rgl2, Pfdn6, Wdr46, H2-K2, Ring1, Mir219a-1, Gm26940, Mir219c, Gm50336, Gm50335, Ppt2, Gm20460, Dxo, Whr1, Msh5, D17H6S53E, Gm20522, Prrc2a, Gm17705, Atp6v1g2,
Nfkbil1, Cchcr1, Tcf19, Ddr1, ENSMUSG00000093921, Ier3, Flot1, Tubb5, Dhx16, 2410017I17Rik, H2-T7, Rpp21, Gabbr1, ENSMUSG00000106106, Ptchd4, Clic5, Gm16172, Tjap1, Srf, Ptk7, Mrpl2, Klc4, Cul7, Ppp2r5d, Pex6,
Bicral, Tbcc, Ubr2, Mrps10, Frs3, Gm21981, Trem2, Daam2, ENSMUSG00000118549, Dazl, Kat2b, Chaf1a, Lrg1, Sema6b, ENSMUSG00000106418, Dpp9, Ranbp3, Rfx2, Crb3, Slc25a23, Tnfsf9, Gm11110, Tnfsf14, Ddx11, Ptprm,
Lama1, Epb41l3, ENSMUSG00000117069, Gm20703, Myl12a, Gm49909, Emilin2, Spdya, Lbh, Lclat1, Yipf4, Ttc27, Ltbp1, Rasgrp3, ENSMUSG00000117518, Dhx57, Morn2, Sos1, Kcng3, Mta3, ENSMUSG00000117393, Plekhh2, Rhoq, Calm2, Gm30794,
Msh2, Msh6, Fbxo11, 1700116H05Rik, Ston1, Crem, Gm6225, Map3k8, 4833419F23Rik, Gm50096, Mpp7, Wac, ENSMUSG00000117505, Fzd8, Greb1l, Rbbp8, Gm50069, Npc1, ENSMUSG00000117573, Cabyr, Gm29992, Gm50097, Kctd1, Nol4, Dtna,
ENSMUSG00000086287, Zfp35, Zfp24, Ino80c, Ammecr1l, Polr2d, Gm26533, Gm5969, Gypc, Epb41l4a, Srp19, Reep5, Fam13b, Kdm3b, Lrrtm2, Paip2, Gm50163, Cxxc5, Gm41693, ENSMUSG00000118358, Sra1, Ndufa2, Ik, Dele1, 1700086O06Rik,
Ndfip1, Spry4, ENSMUSG00000118257, Fgf1, Dpysl3, Dcp2, Ythdc2, Ccdc112, Tnfaip8, Hsd17b4, Ppic, Prdm6, Phax, Aldh7a1, Chsy3, Rbm22, ENSMUSG00000097324, Grpel2, 1500015A07Rik, Gm26972, Rps15-ps3, Gm50352, ENSMUSG00000114210, Gm50228, Zfp532,
ENSMUSG00000117992, Oacyl, Lman1, Pmaip1, Chmp1b, Gm50169, Mppe1, Cep192, 4930549G23Rik, Mir7219, Gm50260, Lipg, BC031181, Gm50313, Hdhd2, Ark2n, ENSMUSG00000056682, A330094K24Rik, Atp5f1a, Haus1, Setbp1, Atp9b, ENSMUSG00000117717, Mir5112, Zfp516,
ENSMUSG00000024869, Gm16312, Nudt8, 4833408A19Rik, Pitpnm1, ENSMUSG00000097233, Tbc1d10c, Ppp1ca, Gm50251, Clcf1, ENSMUSG00000117873, Pold4, Ankrd13d, Grk2, Rbm4, Actn3, Zdhhc24, Peli3, Mrpl11, Gm54420, Brms1, Rin1, Tmem151a, Cnih2, Sf3b2,
Gm50203, ENSMUSG00000117966, Kat5, Fam89b, Ltbp3, Capn1, Syvn1, Znhit2, Vps51, Cdca5, Zfpl1, Cdc42bpg, Men1, Map4k2, Plcb3, Dnajc4, Wdr74, Nxf1, Tmem223, Tmem179b, Lrrn4cl, Mta2, ENSMUSG00000114220, Ahnak, Asrgl1,
ENSMUSG00000024658, Fads2, Dagla, Keg1, Tle4, Cep78, C130060C02Rik, Prune2, Pcsk5, D030056L22Rik, C730002L08Rik, ENSMUSG00000118047, Cemip2, C330002G04Rik, Mir1192, Smc5, Ptar1, Tjp2, Fxn, Pabir1, Zng1, Kank1, Vldlr, Glis3, Plpp6,
Spata6l, Cd274, Prkg1, Papss2, Acta2, Ch25h, Gm26902, Lipa, Ifit1bl1, Ifit3b, Kif20b, A830019P07Rik, Htr7, ENSMUSG00000117990, Fgfbp3, Cep55, ENSMUSG00000069554, Fra10ac1, Tbc1d12, Hells, Cyp2c68, Pdlim1, ENSMUSG00000114796, Tctn3, Entpd1,
Zfp518a, Mir8092, Tll2, Tm9sf3, Zdhhc16, Exosc1, Pi4k2a, Entpd7, Bloc1s2, Scd2, Gm50337, ENSMUSG00000117796, 4930414N06Rik, Hps6, Gbf1, Cfap43, ENSMUSG00000092966, Itprip, Add3, Dusp5, Gm50394, Shoc2, Bbip1, ENSMUSG00000118099, Dclre1a,
Nhlrc2, Gm32492, Gm50270, Gm50440, Rab11fip2, ENSMUSG00000091378, ENSMUSG00000043623, Fam204a, Prlhr, Prdx3, Csf2ra, Fam171a1, ENSMUSG00000087355, Gm23691, Phyh, Mcm10, Ccdc3, Nudt5, Cdc123, A230108P19Rik, ENSMUSG00000085716, Gm13261, Mir7655, 4930426L09Rik, Pip4k2a,
Gm13337, Gad2, Apbb1ip, Gm13415, Dph7, Nsmf, ENSMUSG00000092845, Nrarp, Tprn, Sapcd2, Phpt1, Snapc4, Pmpca, Entr1, Notch1, Snhg7os, Surf6, Med22, Rpl7a, Gm23969, Surf4, Rexo4, Cacfd1, Brd3os, Brd3,
Rxra, Barhl1, Setx, Coq4, Trub2, Slc27a4, Sptan1, Gm16323, Ier5l, Tor1b, BC005624, Usp20, Gpr107, D330023K18Rik, Ncs1, Gm13427, LOC139307843, Dnm1, Slc25a25, Gm37169, Dpm2, Cdk9, Mir2861, Mir3960, Tor2a,
Stxbp1, Niban2, Gm13523, Garnl3, ENSMUSG00000085087, ENSMUSG00000093138, Zbtb34, Pbx3, Mapkap1, Ggta1, Dab2ip, Morn5, Ndufa8, ENSMUSG00000083745, Gm13556, Gm27197, ENSMUSG00000108210, ENSMUSG00000083722, Zeb2, Kif5c, ENSMUSG00000085357, Mmadhc, Gm13483, Arl5a, A430018G15Rik,
Cacnb4, Fmnl2, Galnt13, Acvr1, Gm13572, Gm13580, Rbms1, Gca, Grb14, Gm13613, Sp3, Chn1os1, Hoxd13, Gm28309, Hoxd8, ENSMUSG00000052371, Hoxd3, Mtx2, ENSMUSG00000082152, Ift70a1, Prkra, Fkbp7, Nup35, Btbd18, Med19,
Tmx2, Gm28635, Ube2l6, ENSMUSG00000118479, Celf1, Psmc3, Gm13778, Madd, Acp2, ENSMUSG00000086206, Ckap5, Harbi1, Atg13, Dgkz, Phf21a, Prdm11, Accs, ENSMUSG00000075020, Ttc17, Api5, Gm10801, Traf6, Fbxo3, 4931422A03Rik, Gm13885,
Cstf3, Lin7c, Lgr4, Lpcat4, Aqr, Cdin1, Gm13977, ENSMUSG00000099470, Gm28183, Fsip1, Eif2ak4, Inafm2, Disp2, Chst14, Knl1, Rad51, Oip5os1, Nusap1, Oip5, Itpka, Tmem87a, Ganc, Ubr1, Tmem62, ENSMUSG00000105465,
Tubgcp4, Zscan29, Trp53bp1, Ppip5k1, Ell3, Golm2, Gm14019, Bloc1s6, Bloc1s6os, Sema6d, ENSMUSG00000065851, Fbn1, ENSMUSG00000053615, Cep152, Cops2, Galk2, Sppl2a, Ap4e1, Itpripl1, Adra2b, Bub1, ENSMUSG00000109931, Mertk, Tmem87b, Snrpb,
Cpxm1, Ubox5, Fastkd5, ENSMUSG00000084694, Dnaaf9, Ap5s1, Mavs, Prnp, Prn, Slc23a2, Gm14051, Pcna, ENSMUSG00000087377, Gm14210, Gm5535, Polr3f, Dzank1, Slc24a3, Naa20, Insm1, Nkx2-4, Thbd, Nxt1, 3300002I08Rik, Abhd12,
Nanp, Nsfl1c, Scrt2, Srxn1, Bcl2l1, Tpx2, Kif3b, Actl10, ENSMUSG00000109877, Map1lc3a, Cep250, Rbm39, Gm14224, Tgif2, 5730471H19Rik, Rab5if, 5430405H02Rik, Samhd1, Manbal, Blcap, Ctnnbl1, Actr5, Sack1d, Gm826, Zhx3,
Ift52, Hnf4a, Ywhab, Tomm34, Snx21, Zswim1, Zfp334, Trp53rka, Zmynd8, Sulf2, Gm11467, Trp53rkb, Ddx27, Znfx1, Zfas1, Gm25878, ENSMUSG00000098430, Rnf114, A530013C23Rik, ENSMUSG00000087684, Nfatc2, Tshz2, Zfp217, Pfdn4, Gm16796,
Rtf2, LOC118568483, Pck1, Pmepa1, Pmepa1os, Nelfcd, Gm14385, Lama5, Cables2, Gata5, Slco4a1, Dido1, Rtel1, Uckl1, Rgs19, Pkia, Zc2hc1a, 4930539M17Rik, Myef2l, Rbis, Gm5843, Bhlhe22, ENSMUSG00000048106, Hps3, Ect2,
1700125G22Rik, Fndc3b, Pld1, Mecom, ENSMUSG00000085702, ENSMUSG00000065361, ENSMUSG00000102505, Gpr160, Pik3ca, Gnb4, Actl6a, Ndufb5, Mrpl47, Sox2, Acad9, Anxa5, 1810062G17Rik, Mir7009, Ccna2, Bltp1, Cetn4, Bbs12, Gm43439, Fgf2, ENSMUSG00000054779,
Gm22043, ENSMUSG00000105258, Pcdh18, Gm38357, Gm10728, Foxo1, Gm20402, Lhfpl6, Gm42901, Ufm1, Dclk1, Mab21l1, Tm4sf1, Wwtr1, ENSMUSG00000036381, Gm37488, P2ry1, Mme, Gm26850, Ssr3, ENSMUSG00000048916, Lekr1, ENSMUSG00000103641, Ptx3, Rarres1,
Schip1, 1110032F04Rik, Gm17641, Smc4, Kpna4, B3galnt1, Gm37685, Gm37256, Rapgef2, 6430573P05Rik, ENSMUSG00000103564, Map9, Sfrp2, Mnd1, Fhdc1, ENSMUSG00000074513, Tmem154, Gatb, ENSMUSG00000085527, Mab21l2, Dclk2, Gm37855, Kirrel1, Arhgef11, ENSMUSG00000093230,
Mettl25b, Isg20l2, Naxe, Iqgap3, Gm37584, Rusc1, Fdps, Hcn3, Clk2, Thbs3, Mtx1, Mir92b, Efna4, ENSMUSG00000097004, Flad1, Gm55835, Atp8b2, Rab13, Rps27, Slc39a1, Gatad2b, ENSMUSG00000105350, Slc27a3, Gm42674, S100a6,
Tdrkh, ENSMUSG00000097515, Gm42463, Gm43773, Tuft1, ENSMUSG00000085250, Zfp687, ENSMUSG00000085956, Vps72, Prune1, Aph1a, Anp32e, Plekho1, Sf3b4, ENSMUSG00000097204, H2bc21, H2ac19, ENSMUSG00000106587, ENSMUSG00000097299, ENSMUSG00000097539, ENSMUSG00000064796, Terc, ENSMUSG00000074398, Pex11b, Gm42957,
Gm42819, Phgdh, Tbx15, Gdap2, Wdr3, Tent5c, ENSMUSG00000053957, Ttf2, Ptgfrn, Slc22a15, Ngf, Dennd2c, Hipk1, Dclre1b, Ap4b1, Gm43064, Ptpn22, Phtf1, Phtf1os, ENSMUSG00000088016, Lrig2, ENSMUSG00000105659, ENSMUSG00000104835, Gm6522, Dram2,
Cept1, Rbm15, Slc6a17, Strip1, ENSMUSG00000078604, Csf1, Gstm7, ENSMUSG00000089664, Sort1, Psrc1, Gm12522, Wdr47, Stxbp3, Prpf38b, Eeig2, Vav3, Rnpc3, S1pr1, Gm9889, Rtca, Lrrc39, Sass6, Slc35a3, Snx7, Gm10652,
Rwdd3, ENSMUSG00000106455, Gm42928, Arhgap29, Gm43568, Synpo2, Mettl14, Gm43010, Neurog2, Pitx2, 6330410L21Rik, Mcub, Rpl34, Gm42997, Gm43116, Gimd1, Cenpe, Bdh2, Slc9b2, Gm4861, Dapp1, Kyat3, Gtf2b, Odf2l, Gm43408,
Ddah1, ENSMUSG00000105529, Prkacb, Ttll7, Ptgfr, Gm43618, Gm25056, ENSMUSG00000105698, Nexn, Ak5, Pigk, Cryz, Tyw3, Ankrd13c, Depdc1a, Wls, Fam110b, Sdcbp, ENSMUSG00000083220, Cfap418, ENSMUSG00000106355, Rad54b, ENSMUSG00000085027, Tmem67, Rbm12b2,
Gm11847, Runx1t1, Necab1, Mir6400, Mmp16, Cpne3, Rmdn1, Ccnc, Mms22l, Bach2os, Rngtt, Gm11934, Mob3b, Dnaja1, Mir207, Smu1, Aqp3, Fam219a, Dnai1, Il11ra1, Fancg, Tesk1, Npr2, ENSMUSG00000092675, Reck,
Glipr2, ENSMUSG00000086205, Exosc3, Dcaf10, Stra6l, Xpa, Gabbr2, Erp44, Invs, Msantd3, Cavin4, ENSMUSG00000080850, Acnat1, Fsd1l, Ctnnal1, Ptpn3, D630039A03Rik, Txn1, Snx30, Zfp37, Slc31a1, Fkbp15, Pole3, 4933430I17Rik, Col27a1,
Orm1, Pappa, Cdk5rap2, Zdhhc21, Snapc3, Bnc2, Dennd4c, Rps6, Gm13286, ENSMUSG00000086074, Mir31, Gm49890, Cdkn2b, Dmrta1, Elavl2, Caap1, Patj, Atg4c, ENSMUSG00000086385, Cachd1, Jak1, Gm12793, Leprot, Mier1, Dnai4,
Oma1, Prkaa2, Ttc4, Acot11, Gm12746, Tmem59, Tceanc2, Dio1, Lrp8, Lrp8os3, Czib, Scp2, Zyg11b, Osbpl9, Eps15, Ttc39a, Ttc39aos1, Cdkn2c, Cmpk1, Atpaf1, Nsun4, Lrrc41, Uqcrh, Lurap1, Mutyh,
Toe1, Hpdl, ENSMUSG00000086890, Ptch2, Kif2c, Tmem53, Armh1, Rnf220, Eri3, B4galt2, Gm12841, Dph2, Med8, Szt2, Tmem125, Or13p10, Or10ak16, Zfp691, P3h1, AU022252, Gm37817, Exo5, Zfp69, Smap2, Zmpste24,
Cap1, Hpcal4, Ndufs5, Akirin1, Sf3a3, Cdca8, Airim, Meaf6, Gm12932, Zc3h12a, Eva1b, Trappc3, Clspn, Psmb2, AU040320, Ncdn, Sfpq, Smim12, Gjb3, Gjb4, Zscan20, ENSMUSG00000087575, Zbtb8a, Marcksl1, Hdac1,
Iqcc, Kpna6, Tmem39b, ENSMUSG00000073753, 1700003M07Rik, Serinc2, Sdc3, Mecr, Tmem200b, Gm50475, Ythdf2, Snora73a, Snhg3, Atp5if1, Gm12999, Wasf2, Gpr3, Tent5b, Trnp1, Nudc, Pigv, Rps6ka1, Cnksr1, Paqr7, Aunip,
Ldlrap1, Runx3, Clic4, Pnrc2, Pithd1, Id3, Asap3, Ephb2, C1qc, Ece1, Hp1bp3, ENSMUSG00000078519, Pink1, ENSMUSG00000098364, Pla2g2e, Tmco4, Nbl1, Micos10, ENSMUSG00000093071, Epha2, Hspb7, Spen, Ddi2, Casp9, Fhad1,
Kazn, Tnfrsf1b, Zfp268, Plod1, ENSMUSG00000078494, Draxin, Fbxo44, Fbxo2, Mtor, Masp2, Tardbp, Casz1, Pex14, Dffa, Ctnnbip1, ENSMUSG00000084807, Ca6, Eno1, Gm13091, Vamp3, Thap3, Klhl21, Icmt, Kcnab2, Lrrc47,
Cfap74, Tmem240, 1500002C15Rik, Mrpl20, Ccnl2, Mxra8os, Ints11, Cptp, 9430015G10Rik, Agrn, Gm43112, Cdk14, Steap2, Abcb1a, Elapor2, Gm15734, Gm52805, Speer4cos, Sema3c, Gsap, Armc10, Fbxl13, Gm43566, Hycc1, Fastk,
Prkag2os2, Gm19088, ENSMUSG00000088842, Kmt2c, Gm22656, Il6, Slc35f6, Mir5625, Tmem214, Gm43808, Ost4, ENSMUSG00000101678, Gtf3c2, Ppm1g, Zfp512, ENSMUSG00000106950, Gpn1, ENSMUSG00000107142, ENSMUSG00000107277, ENSMUSG00000081618, Maea, Tmem129, Tacc3, Letm1, Nicol1,
Rnf4, Add1, Mir7036b, Htt, Gm43791, Dok7, ENSMUSG00000103608, Trmt44, Afap1, Tada2b, Cfap184, Mrfap1, Evc, Gm42555, Gm42982, Ncapg, 1600023N17Rik, Ccdc149, Pi4k2b, Anapc4, 5033403H07Rik, Arap2, Gm3716, ENSMUSG00000097640, Fam114a1,
Mir574, Wdr19, Klb, Nsun7, Apbb2, Tec, ENSMUSG00000107272, Lrrc66, Fip1l1, Pdgfra, Arl9, Spmap2l, Gm34648, Igfbp7, Gm34728, Ugt2b1, Cxcl2, Mthfd2l, Mrpl1, Gm42604, Gm43147, Gm43144, Prkg2, ENSMUSG00000089809, Cops4,
ENSMUSG00000087786, Coq2, Gpat3, ENSMUSG00000087611, Wdfy3, ENSMUSG00000106492, Arhgap24, Ptpn13, 1700016H13Rik, Aff1, Dmp1, Pkd2, Gbp11, Lrrc8c, Gm42915, Gm32973, Cdc7, Gfi1, ENSMUSG00000090030, Ccdc18, Crlf2, Plcxd1, Chfr, Ankle2, ENSMUSG00000104970,
Ulk1, Mn1, Gm43094, Sart3, Iscu, Coro1c, Ssh1, Alkbh2, Fam222a, Tchp, Ankrd13a, 4930515G01Rik, Oasl1, Gm13822, 2210016L21Rik, Cabp1, Rnf10, Srsf9, Cox6a1, ENSMUSG00000107288, Sirt4, Gcn1, Suds3, Gm43637, Vsig10,
ENSMUSG00000072688, Wsb2, Rfc5, ENSMUSG00000086075, Fbxw8, Med13l, Rasal1, Gm15749, Ptpn11, Rpl6, Gm26205, Naa25, Aldh2, Gm42879, Tctn1, Ift81, Rnf34, Gm43412, Morn3, Rilpl1, Gm43034, Gtf2h3, Eif2b1, Tctn2, Gm42871,
Stx2, Sumf2, Phkg1, Gusb, ENSMUSG00000106172, Castor2, Gm15627, Rcc1l, B230377A18Rik, Rfc2, Limk1, Mettl27, 9030607J07Rik, Cldn4, Cldn3, Gm25492, Bud23, Dnajc30, Vps37d, Rhbdd2, Rasa4, Lrwd1, Alkbh4, Prkrip1, Fis1,
Ap1s1, Ephb4, Epo, Gnb2, ENSMUSG00000090873, Tfr2, Pcolce, Nyap1, Ppp1r35, Zkscan1, Ap4m1, Mcm7, Mblac1, Zfp68, Gm42815, 6330403L08Rik, Micall2, Ints1, Mad1l1, Amz1, ENSMUSG00000084934, Fscn1, Rnf216, Zfp316, Kdelr2,
Gm20635, Fam220a, Smim10l3, Eif2ak1, Ccz1, ENSMUSG00000093856, Lmtk2, Gm15708, Baiap2l1, Dmrt1i, Nptx2, Arpc1b, Ptcd1, Cpsf4, Atp5mf, ENSMUSG00000104895, Rnf6, Gm34333, Rasl11a, Lnx2, Polr1d, Flt3, Gm26597, D5Ertd605e, ENSMUSG00000107079,
Mtus2, 4930505K14Rik, ENSMUSG00000087647, Katnal1, Medag, Tex26, N4bp2l2, Rfc3, Bet1, Sgce, Peg10, Gm27018, ENSMUSG00000097669, Ica1, Thsd7a, Samtor, Smim30, 1110019D14Rik, Cav1, Gm22267, Tmem229a, Arf5, Flnc, ENSMUSG00000087846, Zc3hc1,
Cep41, Copg2, ENSMUSG00000085321, Gm43800, Gm14532, Mkln1, Mkln1os, Podxl, Akr1b8, Bpgm, Agbl3, Cyren, Trim24, Atp6v0a4, D630045J12Rik, Zc3hav1, Ubn2, Klrg2, Parp12, 4930599N23Rik, Mkrn1, Gm10244, Adck2, Ndufb2, Gm16272,
Gm26638, Agk, Dennd11, Fam131b, Or2r11, ENSMUSG00000094557, Zfp282, Zfp212, Zfp746, Zfp862-ps, Lrrc61, ENSMUSG00000108117, Malsu1, Igf2bp3, Gm15050, Hoxa5, Hoxa7, Hoxa9, Hoxa11, ENSMUSG00000086427, ENSMUSG00000098435, ENSMUSG00000098717, ENSMUSG00000098969, Hoxa13, Gm24355,
Tax1bp1, Gm43966, Creb5, Chn2, Mturn, Gm28402, Gm24230, Herc6, ENSMUSG00000107627, Herc3, Ccser1, ENSMUSG00000097924, Atoh1, Smarcad1, Ndnf, Prdm5, ENSMUSG00000085689, Mad2l1, Smyd1, Rnf103, Polr1a, Ptcd3, St3gal5, Gm45051, Vamp8,
Retsat, Elmod3, Tgoln1, Tmsb10, Suclg1, Gcfc2, Hk2, Lbx2, Wbp1, Gm44287, Dctn1, Atp6v1b1, Tex261, Zfp638, ENSMUSG00000107926, Cyp26b1, Nat8f5, Nat8f6, Nat8, Dusp11, 4930553P18Rik, Tgfa, Gm43917, ENSMUSG00000101655, ENSMUSG00000108120,
H1f10, Gm5577, ENSMUSG00000106591, Eefsec, ENSMUSG00000107561, Gm44170, Gm43999, Gm43937, Plxna1, Iqsec1, Fbln2, ENSMUSG00000097693, 1810044D09Rik, Mrps25, Prickle2, Kbtbd8, ENSMUSG00000085413, Uba3, Frmd4b, ENSMUSG00000088699, Gm20696, Eif4e3, Prok2, Gm26748, Gxylt2,
Gm44176, Crbn, Edem1, Rad18, Srgap3, Gm44081, Brpf1, Gm43935, Camk1, Tada3, Arpc4, Rpusd3, Emc3, Fancd2, Ghrl, Gm44033, Sec13, Tsen2, Mkrn2os, Raf1, ENSMUSG00000107994, Rpl32, Snora7a, Gm44206, Plxnd1,
Zfand4, Gm44103, Gm45083, Bms1, Zfp9, Cacna1c, Dcp1b, Wnk1, Ccdc77, Hdhd5, ENSMUSG00000093409, Atp6v1e1, Gm44014, Tuba8, Usp18, Aicda, Gdf3, Nanog, Clec4a3, C1s1, Grcc10, Rnu7, Atn1, Gm45234, Eno2,
Ptms, Lpar5, Chd4, Mir7045, Mrpl51, Ncapd2, Gm24175, Gm44259, 4930417O13Rik, Ndufa9, Tspan9, Tulp3, Gm26770, Foxm1, Rhno1, ENSMUSG00000030363, Clec2h, ENSMUSG00000107946, Clec2d, Gm47861, Gabarapl1, ENSMUSG00000097675, Magohb, Gm44958, Etv6,
Gm17088, Lrp6, ENSMUSG00000107728, Gm36582, Slc15a5, Slco1b2, Gm30784, Slco1a1, St8sia1, Etnk1, Rassf8, ENSMUSG00000085658, Itpr2, Ppfibp1, Mansc4, Caprin2, Gm43913, Amn1, Myadm, Leng1, Gm15929, Lair1, Ppp1r12c, Hspbp1, Rpl28,
Ssc5d, Rasl2-9, Gm45069, Zfp78, ENSMUSG00000109594, Zfp329, Zfp128, Ube2m, Ehd2, Dhx34, Gm45508, Ap2s1, Gng8, ENSMUSG00000108671, Ccdc61, Mypop, Qpctl, Snrpd2, ENSMUSG00000089636, Vasp, ENSMUSG00000097266, Ercc1, Trappc6a, Bloc1s3, Clasrp,
Gm16174, Zfp94, Kcnn4, Plaur, Cadm4, Phldb3, Atp1a3, Zfp574, Ceacam1, B9d2, Numbl, Gm20479, Prx, Zfp60, Timm50, Ech1, Actn4, Spint2, Zfp383, Zfp74, ENSMUSG00000063623, Zfp382, E130208F15Rik, Hcst, ENSMUSG00000109467,
Hspb6, Mir9769, Kmt2b, Cd22, Lsm14a, ENSMUSG00000108732, Gpatch1, Rhpn2, Ankrd27, Rgs9bp, Pdcd5, Tshz3, Gm44573, Zfp788, Zfp715, Etfb, Etfbl, ENSMUSG00000109111, Bcl2l12, Nosip, Prrg2, Pih1d1, Aldh16a1, Kash5, Ppfia3,
Mtag2, Gm45619, Snrnp70, Hsd17b14, Rasip1, ENSMUSG00000003271, ENSMUSG00000109602, Cyth2, Gm45444, Grin2d, Odad1, Misfa, Zdhhc13, Gas2, Tubgcp5, Herc2, Gm34121, Atp10a, ENSMUSG00000096302, Gm32633, Nsmce3, Tm2d3, ENSMUSG00000087834, Lysmd4, 1700112J16Rik,
ENSMUSG00000109329, Igf1r, 4930402F11Rik, Mctp2, Rgma, Akap13, Klhl25, Isg20, Fanci, Gm26646, Ngrn, Vps33b, Unc45a, Man2a2, Gm44851, Blm, Crtc3, Zfp592, Rps17, 3110040N11Rik, Gm45845, Gm45016, Gm32850, Gm45056, Adamtsl3,
Efl1, Saxo2, Stard5, Gm16638, Gm45838, Gm39043, Gm44993, Mesd, Gm49493, Fah, Ctsc, Gm44996, Eed, E230029C05Rik, Ankrd42, Gm37008, Rab30, ENSMUSG00000074024, Ints4, Acer3, Gm44507, Lrrc32, Gm44975, Map6, Gdpd5,
ENSMUSG00000053360, Xrra1, Spcs2, Rnf169, Ppme1, C2cd3, Arhgef17, Gm45344, ENSMUSG00000110301, Il18bp, Rhog, Trim68, Or52n4, Cavin3, Gm45667, Apbb1, Dnhd1, Taf10, Tpp1, Eif3f, Swap70, Rnf141, Parva, Far1, Copb1,
Psma1, Pde3b, 4933406I18Rik, ENSMUSG00000030664, Sox6, Plekha7, Pik3c2a, ENSMUSG00000108461, Nucb2, Rps15a, Syt17, Itpripl2, Ccp110, Vps35l, ENSMUSG00000108979, Knop1, Iqck, Gprc5b, Mosmo, ENSMUSG00000097343, Slc68a2, Cdr2, Mettl9, Igsf6, Cog7,
Gm44987, Plk1, ENSMUSG00000086942, Lcmt1, ENSMUSG00000108382, Mapk3, Ppp4c, Sez6l2, Asphd1, Pagr1a, Pagr1b, Gm44729, Zfp768, Zfp764l1, Zfp764, Gm45204, Mir3103, Bag3, Mcmbp, Sec23ip, Gm44672, Wdr11, Ate1, Nsmce4a, Htra1,
Oat, Eef1akmt2, ENSMUSG00000110282, Ctbp2, Fgfr2, Dock1, Gm9358, Lrrc27, Stk32c, Gm45328, Pwwp2b, Cfap46, Msx3, Zfp941, Sigirr, Cdhr5, Tmem80, Deaf1, Polr2l, Gm45416, Chid1, Mob2, Dusp8, ENSMUSG00000109958, Ifitm10,
Lsp1, Ins2, Cd81, R74862, Tssc4, Kcnq1, Cdkn1c, Phlda2, Nap1l4, Osbpl5, Mrgpre, Nadsyn1, Ccnd1, Gm16180, Xab2, Pet100, Evi5l, Ctxn1, Timm44, Ccl25, Elavl1, Shcbp1, Arglu1, Mir7654, ENSMUSG00000095279,
Lig4, 4833411C07Rik, ENSMUSG00000109291, ENSMUSG00000109029, Col4a1, Col4a2, ENSMUSG00000110245, Naxd, Cars2, Ing1, Spaca7b, Arhgef7, Atp11a, Gm15353, Proz, ENSMUSG00000091443, Grtp1, ENSMUSG00000099338, Slc9d1, Dcun1d2, ENSMUSG00000107742, Gm7669, Cdc16, Kbtbd11, Gm21769,
6820431F20Rik, Defb50, Ckap2, Vps36, Dkk4, Polb, Ap3m2, ENSMUSG00000054822, Mir486, Mir3107, Tacc1, Fgfr1, Letm2, ENSMUSG00000043794, Gm45411, Rnf170, Hook3, Gm45692, Thap1, 2310008N11Rik, Erlin2, Adrb3, Rnf122, Nrg1, Purg,
Gtf2e2, ENSMUSG00000049476, Dctn6, Dusp4, Tnks, ENSMUSG00000054247, Tusc3, Fgf20, Micu3, Mir7666, Fgl1, Klkb1, ENSMUSG00000084954, Gm45693, Slc25a4, Helt, Ing2, ENSMUSG00000074357, Aga, Neil3, Hand2, Hand2os1, Hmgb2, ENSMUSG00000109818, Cpe,
Gm32568, Nat2, Zfp868, Zfp963, Gmip, Hapln4, Borcs8, Rfxank, ENSMUSG00000079033, Tmem161a, Homer3, Cope, Ddx49, Fkbp8, Jund, ENSMUSG00000080058, Ccdc124, Nr2f6, Babam1, Ushbp1, Abhd8, Ano8, Gtpbp3, Mvb12a, Zfp709,
Zfp882, Fam32a, Sin3b, Large1, Hmgxb4, ENSMUSG00000074235, Otud4, Gypa, Noazfp, Adgre5, Mir8111, Misp3, Mir1199, Il27ra, Dcaf15, Podnl1, Gm26887, Yju2b, Cacna1a, Gm50464, Gcdh, Mast1, Trir, Wdr83, Wdr83os,
Man2b1, Vps35, Orc6, Itfg1, Phkb, Siah1a, ENSMUSG00000098534, Gm5118, Cbln1, Gm2694, Zfp423, Adcy7, Cyld, Gm45504, Sall1, Gm45640, ENSMUSG00000109755, Gm45289, Irx3, ENSMUSG00000046413, Irx5, ENSMUSG00000080613, Ces1b, Ces1f, Amfr,
Nudt21, Ogfod1, Bbs2, Cpne2, Psme3ip1, Rspry1, Arl2bp, Polr2c, Ccdc102a, Gm31224, Gins3, Tk2, Cmtm3, Cmtm4, Dync1li2, ENSMUSG00000110630, Rrad, Gm33023, Ces2b, ENSMUSG00000089748, Ces2e, ENSMUSG00000110479, E2f4, Slc9a5, Hsd11b2,
Ripor1, Agrp, Gm5914, Enkd1, 4933405L10Rik, Thap11, Pskh1, Cdh3, Tango6, Nfat5, Zfhx3, Hp, Zfp821, Ap1g1, Phlpp2, Gm17344, Tat, Zfp612, Gm22193, Rfwd3, Gm24793, Adat1, Mon1b, Gm15655, Dynlrb2,
Bco1, Gm20694, Mbtps1, Zdhhc7, A130014A01Rik, Cibar2, Gins2, ENSMUSG00000097773, Cox4i1, Emc8, Gm27021, Foxc2, Gm27030, ENSMUSG00000097812, Trappc2l, Galns, Acsf3, Gm39271, Spg7, Rpl13, ENSMUSG00000064450, Fanca, Spire2, Mc1r, Dbndd1,
Ccsap, Galnt2, Pgbd5, Cog2, Gm26759, Gm45805, Pard3, Zfp1006, Gm11168, Gm10718, Gm17535, 4930433N12Rik, Gm31138, Casp1, Gm47741, Cfap300, Maml2, Sesn3, Slc36a4, Chordc1, Zfp846, Fbxl12os, Gm48069, Eif3g, Dnmt1,
S1pr2, Cdc37, Cdkn2d, ENSMUSG00000110915, Dnm2, Zfp599, Gm39307, Bbs9, Dpy19l1, Gm47772, Adamts15, Tmem45b, ENSMUSG00000103259, Cdon, Esam, Siae, Spa17, Tbrg1, Or8g37, Or10g7, Gramd1b, ENSMUSG00000110992, Sorl1, ENSMUSG00000096114, ENSMUSG00000093745,
Nectin1, ENSMUSG00000060380, Ift46, Kmt2a, ENSMUSG00000110773, ENSMUSG00000111082, Jaml, Pcsk7, Rnf214, Apoc3, ENSMUSG00000111669, Nnmt, 2310030G06Rik, Rdx, ENSMUSG00000099213, Ddx10, 4930550C14Rik, Slc35f2, Ireb2, Hykk, Tmem266, Scaper, Gm7435, Tspan3, Snx33,
Neil1, Scamp5, Mpi, Cyp1a1, Ubl7, Islr2, Stoml1, Loxl1, Cd276, ENSMUSG00000103486, Gm47271, ENSMUSG00000052143, Gm36033, Rpl4, Zwilch, Snapc5, Igdcc4, ENSMUSG00000095738, ENSMUSG00000095892, Pdcd7, Rab8b, Tpm1, Vps13c, Anxa2, Gtf2a2,
Lipc, Polr2m, Tcf12, Zfp280d, Gm27253, 4930509E16Rik, Prtg, Pigb, Pigbos1, Rsl24d1, Gm20649, Leo1, Lysmd2, Cilk1, Gsta2, Cgas, Col12a1, Cdc50a, 4930429F24Rik, Senp6, Bckdhb, Gm36278, Tent5a, Tpbg, Cyb5r4,
ENSMUSG00000103710, Morf4l1, ENSMUSG00000111666, ENSMUSG00000110827, Pcolce2, Gm16127, Faim, Mras, Armc8, Dzip1l, Gm47757, ENSMUSG00000101001, Amotl2, Srprb, Trf, Acp3, Atp2c1, Rpl29, Naa80, Rbm5, Mon1a, Inka1, Apeh, Qars1, P4htm,
Tmem89, Uqcrc1, Pfkfb4, Gm38004, Trex1, ENSMUSG00000025646, Dhx30, Kif9, Klhl18, Gm43814, Lrrfip2, Dclk3, Fbxl2, Crtap, Dync1li1, Cmtm6, ENSMUSG00000095467, Golga4, Plcd1, Wdr48, Gm2449, Cx3cr1, Gm37111, Gm47064, ENSMUSG00000110730,
Ulk4, ENSMUSG00000110863, Cck, Pomgnt2, ENSMUSG00000111873, 1110059G10Rik, Kif15, Tmem42, Gm9856, Gm49323, Limd1, Fyco1, Usp27x, Gm14379, Plp2, Gpkow, Otud5, Wdr13, Tbc1d25, Ebp, Timp1, Dock11, Pgrmc1, Akap17b, Gm14541,
Steep1, Ube2a, Ndufa1, Rnf113a1, Lamp2, Mcts1, ENSMUSG00000080896, Xiap, Gm37564, Rap2c, Mbnl3, Hs6st2, Phf6, ENSMUSG00000087365, Pabir2, Ints6l, Fhl1, Htatsf1, Atp11c, ENSMUSG00000080555, Eola1, Cd99l2, Hmgb3, F8a, Idh3g,
Ssr4, Mecp2, Atp6ap1, Plxna3, F8, Fundc2, Vbp1, Dxz4, Prkx, Cfap47, Tab3, Arx, Klhl15, Msn, Mir223hg, Stard8, Eda, Snx12, Foxo4, Med12, Rps4x, Phka1, Fndc3c1, Cldn34c1, Tceal8,
Slc25a53, Rnf128, Mid2, Acsl4, Pak3, Apex2, Pfkfb1, Phf8, Shroom2, Ubqln2, Nbdy, ENSMUSG00000109128, Mbtps2, Sh3kbp1, Cdkl5, Nhs, Rbbp7, Txlng, Zrsr2, Pir, Vegfd, Gemin8, Tceanc, Msl3, Gm15261

Transcription factor: Arntl (basic helix-loop-helix ARNT like 1)
